tRNA wobble cytosine modification
Aspergillus nidulans FGSC A4, Gene Ontology annotations

The process in which a cytosine at position 34 of a tRNA is post-transcriptionally modified. The wobble nucleoside of the tRNA sequence  (position 34) corresponds to the first position of the anticodon.

Identifier: GO:0002101
Parent terms: is a tRNA wobble base modification
Child terms with annotated genes: tRNA wobble base cytosine methylation (1); tRNA wobble base lysidine biosynthesis (1)
Aspect: biological process
Evidence codes: IBA biological aspect of ancestor

Genes annotated directly (1):
- ANIA_00247 (ribosome biosynthesis protein KRE33): involved in, IBA

Further genes annotated to more specific terms (2):
- ANIA_00757 (tRNA (cytosine-C5-)-methyltransferase)
- ANIA_00114 (tRNA lysidine(34) synthetase)
